Organism: Caenorhabditis elegans
Source: Gene Ontology annotations
Aspect: molecular function
Evidence codes: IBA biological aspect of ancestor

Genes annotated directly (1):
- psr-1 (Bifunctional arginine demethylase and lysyl-hydroxylase psr-1;JmjC domain-containing protein): enables, IBA

GO term: P-TEFb complex binding
Binding to a P-TEFb complex.
Identifier: GO:0106140
Parent terms: is a protein-containing complex binding
